Organism: Homo sapiens
Source: Enrichr library Rummagene transcription factors
Set type: gene sets mined from supplementary tables of open-access papers
Resource: https://rummagene.com/

Genes (41):
- AFF4 (ALF transcription elongation factor 4)
- AMBP (alpha-1-microglobulin/bikunin precursor)
- ARIH2 (ariadne RBR E3 ubiquitin protein ligase 2)
- ASPH (aspartate beta-hydroxylase)
- CCT7 (chaperonin containing TCP1 subunit 7)
- CELSR3 (cadherin EGF LAG seven-pass G-type receptor 3)
- CILK1 (ciliogenesis associated kinase 1)
- COL19A1 (collagen type XIX alpha 1 chain)
- DDX1 (DEAD-box helicase 1)
- DRAXIN (dorsal inhibitory axon guidance protein)
- ENKD1 (enkurin domain containing 1)
- F12 (coagulation factor XII)
- FAM107A (family with sequence similarity 107 member A)
- FCMR (Fc mu receptor)
- GLI1 (GLI family zinc finger 1)
- GMCL1 (germ cell-less 1, spermatogenesis associated)
- GMCL2 (germ cell-less 2, spermatogenesis associated)
- GPR107 (G protein-coupled receptor 107)
- HSF4 (heat shock transcription factor 4)
- IGF2BP1 (insulin like growth factor 2 mRNA binding protein 1)
- KIF1B (kinesin family member 1B)
- KIFAP3 (kinesin associated protein 3)
- LCOR (ligand dependent nuclear receptor corepressor)
- LRRC8C (leucine rich repeat containing 8 VRAC subunit C)
- NAT9 (N-acetyltransferase 9)
- NONO (non-POU domain containing octamer binding)
- NUDT22 (nudix hydrolase 22)
- OR7A10 (olfactory receptor family 7 subfamily A member 10)
- OR7A17 (olfactory receptor family 7 subfamily A member 17)
- P2RY6 (pyrimidinergic receptor P2Y6)
- PEX16 (peroxisomal biogenesis factor 16)
- PRKACB (protein kinase cAMP-activated catalytic subunit beta)
- RSPO1 (R-spondin 1)
- RTL9 (retrotransposon Gag like 9)
- S100A3 (S100 calcium binding protein A3)
- SHOC1 (shortage in chiasmata 1)
- SLC4A3 (solute carrier family 4 member 3)
- SNRNP48 (small nuclear ribonucleoprotein U11/U12 subunit 48)
- SOCS2 (suppressor of cytokine signaling 2)
- TLR2 (toll like receptor 2)
- TOE1 (target of EGR1, exonuclease)

Gene set: PMC3470785-NIHMS377161-supplement-3.pdf-161-SOX10 SOX10
Study: PMC3470785
